Organism: Homo sapiens
Source: ChEA3 tissue library, circulatory
Content: genes co-expressed with the factor in samples of this tissue

Co-expressed genes (300):
PIDD1, TSPAN11, ZNF358, PLCD3, TMEM79, RNF208, CDH24, GNB3, DYRK1B, PLXNB3, ZMIZ2, ZNF219, FOXO6, BCAM, FIGNL2, DNAJC4, RFX1, HSPA12B, CPSF1, SHANK3, CLEC4GP1, ADAMTS7, CASKIN2, JAG2, NHSL3,
GPR162, ZNF428, BBC3, PLTP, FAM171A2, NME3, PTOV1, MATCAP1, ZNF575, PACS2, SHC2, MIF4GD, CCDC159, CPLX1, XRCC1, CTXN1, NHERF2, DLG4, ULK1, TCF15, ZNF524, MTA1, PIP5K1C, ZNF467, PPT2,
PRKAR1B, AC002398.9, VWCE, GGA3, WDR24, CLDN15, ABHD17A, HES7, ZNRF1, MINK1, ITGB4, C20orf96, REC8, HOMER3, NUDT14, CCDC106, SAMD10, CMIP, CTD-2192J16.22, FCGRT, FAM89B, HDAC10, SLC12A9, TMEM94, MBOAT7,
ZNF76, SSBP4, SGSM2, SAXO4, MARK4, CIC, PRICKLE4, RP4-583P15.15, ROBO3, SYCE1L, SLC5A10, TSPAN9, ANO8, FBRSL1, TGFB1, FAAP100, RNF44, MICALL2, RPL28, NOP53, CCDC85B, FAM167B, PWWP2B, SGSM3, ZNF775,
PDLIM1, RP11-949J7.8, JPH4, TTYH3, AGBL5, TMEM25, SAMD1, TEN1-CDK3, CRIP2, MED15, MTMR9LP, ZNF579, PCGF2, TMEM259, AKAP8L, SPPL2B, C1orf226, RHPN1, ZBTB45, P2RY11, OPRL1, ZNF580, TNK2, TAF1C, RP11-274B21.3,
ZNF865, RP11-574K11.31, NEIL1, ZDHHC8, GRIN3B, GDPD5, DEGS2, LTBP3, HOXA4, ANKRD13B, CTC-260F20.3, EFNA4, DAB2IP, NFATC1, MST1, DGCR6, HOXA6, BRICD5, ZNF771, UQCRFS1P1, DOK3, NPDC1, HDAC7, ZDHHC1, HSD17B14,
PLAAT3, RNPEPL1, MYPOP, EBF4, HOXD4, MFAP2, HSF1, SLC45A3, TEPSIN, GPR173, AC009336.19, LTB4R2, CACFD1, SF3A2, ESPN, MXD4, SH2B1, SGSH, HOXA11, MAP2K7, HOXA10-HOXA9, RGS11, MVB12A, PNPLA6, CCDC120,
POLRMTP1, SYNGR2, SLC25A6, RPS28, RAB11FIP3, COL18A1, C17orf67, LRFN3, ZBTB7A, RAB6B, PLEKHG5, PTMS, RAD9A, ZNF444, SLC26A11, AQP5, PRR29, WSCD1, MEX3A, TMEM150A, DUSP8P5, DGKZ, RNASE1, ARAP3, CADM4,
HPCAL1, TRAF7, PRR14, ZNF362, CLCN7, THEM6, WBP1, NOS1AP, SNRNP70, MPND, VPS9D1, EFCC1, HSPB1, ADGRL1, ADCY4, ZFTRAF1, BIN1, DNAJC30, FHOD1, CMTM1, SLC25A35, THTPA, ZNF692, MKNK2, AK1,
CHKB-CPT1B, SELENOO, LRP5, USP21, MMP25, ZNF513, TCF3, CTD-2550O8.5, PRRG2, DHH, CMBL, ZBTB12, GRIK5, MLXIP, FOXC2, EME2, PIGQ, CERS1, C1QTNF5, SLC16A11, DMTN, TM7SF2, CBARP, TLE3, NR2F2,
NPEPL1, LENG8, NBEAL2, EPN1, SH3GL1, OSBPL7, NINL, ARRDC1, CEL, TPGS1, BMF, FCSK, LMNTD2, RNASEH2C, INO80B-WBP1, KCND1, MED25, FSCN1, RARA, CPNE5, RP11-183G22.1, SIPA1, SELENON, GATA3, GRAMD1A,
CTA-963H5.5, ADAMTS10, SLC16A8, SNORC, ATAT1, PGGHG, HOXB4, TACSTD2, INKA1, AC004951.5, MAP3K11, SEMA3F, LCAT, GS1-184P14.2, KAT2A, MLLT1, PPP1R37, ERF, TUBG2, HOXB7, SHARPIN, EEF1A1P29, SEMA6C, SLC9A5, ROM1

Transcription factor: SCX (scleraxis bHLH transcription factor)
